Organism: Macaca mulatta
Source: Gene Ontology annotations
Aspect: biological process
Evidence codes: IBA biological aspect of ancestor; IEA electronic annotation; ISS sequence or structural similarity

Genes annotated directly (4):
- CD1C (CD1c molecule): involved in, IEA
- LCP1 (lymphocyte cytosolic protein 1): involved in, IEA
- MDK (midkine): involved in, IEA
- F2RL1 (F2R like trypsin receptor 1): involved in, IEA; ISS

Genes annotated directly: involved in, IBA (12):
CD74, IFNA10, IFNA13, IFNB1, IFNK, LOC106995851, LOC694631, LOC709755, LOC710487, LOC710568, LOC710751, LOC711329

Further genes annotated to more specific terms (31):
- BATF (basic leucine zipper ATF-like transcription factor)
- ENTPD7 (ectonucleoside triphosphate diphosphohydrolase 7)
- EOMES (eomesodermin)
- GATA3 (GATA binding protein 3)
- ICAM1 (intercellular adhesion molecule 1)
- IL10 (interleukin 10)
- IL6 (interleukin 6)
- IRF4 (interferon regulatory factor 4)
- ITGAL (integrin subunit alpha L)
- KMT2A (lysine methyltransferase 2A)
- LILRB1 (leukocyte immunoglobulin like receptor B1)
- MEN1 (menin 1)
- MTOR (mechanistic target of rapamycin kinase)
- MYB (MYB proto-oncogene, transcription factor)
- NXPE3 (neurexophilin and PC-esterase domain family member 3)
- PLXNA1 (plexin A1)
- RORA (RAR related orphan receptor A)
- SEMA4A (semaphorin 4A)
- SEMA6D (semaphorin 6D)
- SLAMF6 (SLAM family member 6)
- SNAP23 (synaptosome associated protein 23)
- SPN (sialophorin)
- STAT4 (signal transducer and activator of transcription 4)
- STX11 (syntaxin 11)
- STXBP2 (syntaxin binding protein 2)
- TBX21 (T-box transcription factor 21)
- TMEM98 (transmembrane protein 98)
- TNFSF18 (TNF superfamily member 18)
- TREM2 (triggering receptor expressed on myeloid cells 2)
- TYROBP (transmembrane immune signaling adaptor TYROBP)
- VAMP8 (vesicle associated membrane protein 8)

GO term: T cell activation involved in immune response
The change in morphology and behavior of a mature or immature T cell resulting from exposure to a mitogen, cytokine, chemokine, cellular ligand, or an antigen for which it is specific, leading to the initiation or perpetuation of an immune response.
Identifier: GO:0002286
Parent terms: is a lymphocyte activation involved in immune response; is a T cell activation
Child terms with annotated genes: alpha-beta T cell activation involved in immune response (19); T cell activation via T cell receptor contact with antigen bound to MHC molecule on antigen presenting cell (6); T cell differentiation involved in immune response (19); T cell proliferation involved in immune response (2); cytotoxic T cell degranulation (4)
